# Barr body (GO:0001740)

Organism: Homo sapiens
Source: miEAA, GO Annotations indirect mature

microRNAs (139):
hsa-miR-5007-5p hsa-miR-203a-3p hsa-miR-30a-5p hsa-miR-4524a-3p hsa-miR-548av-3p hsa-miR-5089-5p hsa-miR-3116 hsa-miR-6838-3p hsa-miR-10a-5p hsa-miR-7156-5p hsa-miR-519d-3p hsa-miR-221-3p hsa-miR-875-3p hsa-miR-5193 hsa-miR-3613-3p hsa-miR-106b-5p hsa-miR-877-5p hsa-miR-93-5p hsa-miR-4789-5p hsa-miR-149-5p hsa-miR-520g-3p hsa-miR-5588-3p hsa-miR-4524b-3p hsa-miR-520h hsa-miR-1200
hsa-miR-5093 hsa-miR-4520-3p hsa-miR-181a-5p hsa-miR-1304-3p hsa-miR-5589-5p hsa-let-7c-3p hsa-miR-513b-3p hsa-miR-4324 hsa-miR-6737-3p hsa-miR-302a-3p hsa-miR-5008-3p hsa-miR-15b-5p hsa-miR-2117 hsa-miR-20b-5p hsa-miR-5692a hsa-miR-484 hsa-miR-520e-3p hsa-miR-8485 hsa-miR-526b-3p hsa-miR-132-3p hsa-miR-512-3p hsa-miR-302c-3p hsa-miR-6829-3p hsa-miR-1234-3p hsa-miR-7157-5p
hsa-miR-6739-3p hsa-miR-3654 hsa-miR-128-3p hsa-miR-302d-3p hsa-miR-6807-5p hsa-miR-6727-3p hsa-miR-302b-3p hsa-miR-1277-5p hsa-miR-302e hsa-miR-3941 hsa-miR-103a-3p hsa-miR-6768-5p hsa-miR-759 hsa-miR-99b-5p hsa-miR-6882-3p hsa-miR-6791-3p hsa-miR-544b hsa-miR-210-3p hsa-miR-520d-3p hsa-miR-107 hsa-miR-329-3p hsa-miR-3184-3p hsa-miR-661 hsa-miR-20a-5p hsa-miR-186-3p
hsa-miR-6514-3p hsa-miR-4261 hsa-miR-4273 hsa-miR-520a-3p hsa-miR-5011-5p hsa-miR-362-3p hsa-miR-6757-3p hsa-miR-1258 hsa-miR-548e-5p hsa-miR-520b-3p hsa-miR-496 hsa-miR-148b-3p hsa-miR-6894-3p hsa-miR-4310 hsa-miR-4774-3p hsa-miR-6506-5p hsa-miR-619-5p hsa-miR-4722-3p hsa-miR-7107-5p hsa-miR-106a-5p hsa-miR-10b-5p hsa-miR-4677-5p hsa-miR-421 hsa-miR-520c-3p hsa-miR-603
hsa-miR-1976 hsa-miR-6760-3p hsa-miR-6778-3p hsa-miR-4638-3p hsa-miR-6504-3p hsa-miR-1264 hsa-miR-6747-3p hsa-miR-7157-3p hsa-miR-155-5p hsa-miR-654-3p hsa-miR-4252 hsa-miR-372-3p hsa-miR-510-3p hsa-miR-15a-5p hsa-miR-3658 hsa-miR-200a-3p hsa-miR-660-3p hsa-miR-1182 hsa-miR-576-3p hsa-miR-100-5p hsa-miR-1208 hsa-miR-190a-3p hsa-miR-18a-5p hsa-miR-548g-3p hsa-miR-4668-5p
hsa-miR-17-5p hsa-miR-373-3p hsa-miR-195-5p hsa-miR-16-5p hsa-miR-1303 hsa-miR-4731-5p hsa-miR-615-3p hsa-miR-197-3p hsa-miR-5683 hsa-miR-769-5p hsa-miR-3152-5p hsa-miR-150-5p hsa-miR-141-3p hsa-miR-4279
